FAM193B
Homo sapiens, miEAA, miRTarBase mature

microRNAs (13):
hsa-miR-1291, hsa-miR-181c-3p, hsa-miR-328-3p, hsa-miR-4530, hsa-miR-4640-5p, hsa-miR-4690-3p, hsa-miR-4726-5p, hsa-miR-5685, hsa-miR-624-5p, hsa-miR-6775-3p, hsa-miR-6779-3p, hsa-miR-6851-3p, hsa-miR-93-3p
